regulation of protein localization to cell cortex
Drosophila melanogaster, Gene Ontology annotations

Any process that modulates the frequency, rate or extent of protein localization to cell cortex.

Identifier: GO:1904776
Synonyms: regulation of protein localisation to cell cortex
Parent terms: is a regulation of protein localization to cell periphery
Regulates: regulates protein localization to cell cortex
Child terms with annotated genes: positive regulation of protein localization to cell cortex (1)
Aspect: biological process
Evidence codes: IMP mutant phenotype

Genes annotated directly (1):
- aurA (aurora A): involved in, IMP PMID:17182870

Further genes annotated to more specific terms (1):
- Lnk (Lnk)
